PRXL2A (Homo sapiens): relations recorded in curated interaction databases

PRXL2A interacts with A2ML1 (BioGRID) [PMID 33961781]; A4GNT (IntAct/BioGRID) [PMID 26186194, 28514442, 33961781]; ADGRG5 (IntAct/BioGRID) [PMID 28514442, 33961781]; ADH7 (BioGRID) [PMID 33961781]; ADPGK (IntAct/BioGRID) [PMID 28514442, 33961781]; AKAP1 (BioGRID) [PMID 34079125]; AKR1C2 (BioGRID) [PMID 33961781]; ALDH3A1 (BioGRID) [PMID 33961781]; ANXA1 (BioGRID) [PMID 33961781]; APP (BioGRID) [PMID 21832049]; CANX (BioGRID) [PMID 35271311]; CCL3 (BioGRID) [PMID 33961781]; CENPM (BioGRID) [PMID 33961781]; CES1 (BioGRID) [PMID 33961781]; CHRNB2 (BioGRID) [PMID 33961781]; CHRND (IntAct/BioGRID) [PMID 28514442, 33961781]; CLEC12B (BioGRID) [PMID 33961781]; COPA (BioGRID) [PMID 35271311]; COPE (BioGRID) [PMID 35271311]; COQ9 (BioGRID) [PMID 27499296]; CRNN (BioGRID) [PMID 33961781]; CRYAB (BioGRID) [PMID 33961781]; CSGALNACT2 (IntAct/BioGRID) [PMID 28514442, 33961781]; DSG3 (BioGRID) [PMID 33961781]; ENDOU (BioGRID) [PMID 33961781].
PRXL2A interacts with EVPL (BioGRID) [PMID 33961781]; FAM131B (IntAct/BioGRID) [PMID 28514442, 33961781]; GDPD5 (IntAct/BioGRID) [PMID 28514442]; GLT6D1 (BioGRID) [PMID 33961781]; GPR17 (BioGRID) [PMID 33961781]; GRPR (IntAct/BioGRID) [PMID 28514442, 33961781]; HLA-C (IntAct/BioGRID) [PMID 26186194, 28514442, 33961781]; HLA-DQA1 (BioGRID) [PMID 33961781]; HLA-G (IntAct/BioGRID) [PMID 28514442, 33961781]; HMGA1 (IntAct) [PMID 30021884]; HPN (BioGRID) [PMID 33961781]; HRAS (IntAct) [PMID 30194290]; HSCB (IntAct/BioGRID) [PMID 28380382]; HSPA1A (BioGRID) [PMID 33961781]; HSPA1B (BioGRID) [PMID 33961781]; HSPA7 (BioGRID) [PMID 33961781]; IL1RN (BioGRID) [PMID 33961781]; IVL (BioGRID) [PMID 33961781]; KLRD1 (BioGRID) [PMID 33961781]; KRAS (IntAct/BioGRID) [PMID 30194290]; MAPT (IntAct) [PMID 35063084]; MME (IntAct/BioGRID) [PMID 28514442, 33961781]; MYCBP2 (IntAct/BioGRID) [PMID 21653829]; NIPAL1 (BioGRID) [PMID 33961781]; NRAS (IntAct/BioGRID) [PMID 30194290].
PRXL2A interacts with NXPE2 (BioGRID) [PMID 33961781]; OR52R1 (BioGRID) [PMID 33961781]; OTULINL (BioGRID) [PMID 31056421]; PCNA (IntAct) [PMID 26030842]; PDGFRA (BioGRID) [PMID 33961781]; PINK1 (BioGRID) [PMID 33961781]; PPL (BioGRID) [PMID 33961781]; RPN2 (BioGRID) [PMID 34079125]; RTN1 (IntAct/BioGRID) [PMID 28514442, 33961781]; S100A16 (BioGRID) [PMID 33961781]; SCEL (BioGRID) [PMID 33961781]; SCGB2A2 (BioGRID) [PMID 33961781]; SERPINB1 (BioGRID) [PMID 33961781]; SLC18A1 (IntAct/BioGRID) [PMID 28514442, 33961781]; SLC39A12 (IntAct/BioGRID) [PMID 28514442, 33961781]; SLC3A2 (BioGRID) [PMID 33961781]; SLC5A4 (BioGRID) [PMID 33961781]; SPG21 (BioGRID) [PMID 33961781]; SPRR3 (BioGRID) [PMID 33961781]; SRRT (BioGRID) [PMID 33961781]; SSUH2 (BioGRID) [PMID 33961781]; ST3GAL4 (BioGRID) [PMID 26186194]; TACR1 (IntAct/BioGRID) [PMID 28514442, 33961781]; TGOLN2 (BioGRID) [PMID 35696571]; TLR5 (IntAct/BioGRID) [PMID 28514442, 33961781].
PRXL2A interacts with TMEM106A (BioGRID) [PMID 33961781]; TMEM30A (IntAct/BioGRID) [PMID 28514442, 33961781]; TRIM29 (BioGRID) [PMID 33961781]; TRIM67 (BioGRID) [PMID 36215168]; TSPAN15 (BioGRID) [PMID 33961781]; TSPAN5 (IntAct/BioGRID) [PMID 28514442, 33961781]; UGT1A5 (BioGRID) [PMID 33961781]; WDR5 (BioGRID) [PMID 33022573]; YIPF3 (IntAct/BioGRID) [PMID 28514442, 33961781]; ZRANB1 (BioGRID) [PMID 35944360].